Organism: Homo sapiens
Source: Enrichr library Azimuth Cell Types 2021
Set type: marker genes of a cell type
Resource: https://azimuth.hubmapconsortium.org/

Genes (10):
ADAMTS20 C8orf34 DCN FBN2 KLHL14 L3MBTL4 MCAM PREX2 SLC8A1 SST

Gene list: Sst+ GABAergic Neuron 6 CL0000617
